increased duration of meiosis I
Schizosaccharomyces pombe, PomBase single-locus phenotype annotations

A cellular process phenotype in which the duration of the first meiotic nuclear division is longer than normal.

Identifier: FYPO:0005599
Synonyms: increased duration of first meiotic nuclear division; increased duration of meiosis I progression; prolonged meiosis I
Parent terms: is a abnormal meiosis I

Genes whose perturbation gives this phenotype (2):
- atg7 (activating enzyme Atg7p): atg7-m1 (partial_amino_acid_deletion, Not assayed or wild type, microscopy) PMID:26696398
- rdh54 (ATP-dependent DNA translocase Rdh54): rdh54-70%-deleted (other, Not assayed or wild type, microscopy) PMID:21084840
